# carcinoma, renal cell; kidney neoplasms; neoplasm recurrence, local; renal cell carcinoma

Organism: Homo sapiens
Source: Harmonizome dataset GAD Gene-Disease Associations
Set type: disease
Association: gene-disease associations curated from genetic association studies
Measurement: genetic association by data aggregation from genome-wide association and other genetic association studies

disease cluster belonging to disease group cancer (Genetic Association Database)

Genes (24):
AGO1, DDX20, DGCR8, DICER1, DROSHA, GEMIN4, MIR100, MIR124-1, MIR146A, MIR196A2, MIR219A1, MIR26A1, MIR30A, MIR30C1, MIR373, MIR423, MIR492, MIR604, MIR608, MIR631, PIWIL1, RAN, TARBP2, XPO5
